# PMC4443289-molce-38-5-466-supplementary.pdf-1082-ZNF438 ZNF438

Organism: Homo sapiens
Source: Enrichr library Rummagene transcription factors
Set type: gene sets mined from supplementary tables of open-access papers
Resource: https://rummagene.com/

Genes (14):
- BANF2 (BANF family member 2)
- JCAD (junctional cadherin 5 associated)
- LYZL1 (lysozyme like 1)
- LYZL2 (lysozyme like 2)
- MAP3K8 (mitogen-activated protein kinase kinase kinase 8)
- MKX (mohawk homeobox)
- MPP7 (MAGUK p55 scaffold protein 7)
- MTPAP (mitochondrial poly(A) polymerase)
- ODAD2 (outer dynein arm docking complex subunit 2)
- PCSK2 (proprotein convertase subtilisin/kexin type 2)
- RAB18 (RAB18, member RAS oncogene family)
- SVIL (supervillin)
- WAC (WW domain containing adaptor with coiled-coil)
- ZNF438 (zinc finger protein 438)

Study: PMC4443289
